Organism: Rattus norvegicus
Source: Alliance of Genome Resources disease annotations
Evidence codes: IEA electronic annotation

Associated genes (64):
- LOC120101650 (40S ribosomal protein S14-like): implicated via orthology, IEA based on rps14 (Dre)
- Samd9l2 (sterile alpha motif domain containing 9 like 2): implicated via orthology, IEA based on Samd9l (Mmu)
- Cflar (CASP8 and FADD-like apoptosis regulator): marker via orthology, IEA based on CFLAR (Hsa)
- Samd9l (sterile alpha motif domain containing 9 like): implicated via orthology, IEA based on Samd9l (Mmu)
- Zrsr2 (zinc finger (CCCH type), RNA binding motif and serine/arginine rich 2): implicated via orthology, IEA based on ZRSR2 (Hsa)
- Ddx42 (DEAD-box helicase 42): marker via orthology, IEA based on DDX42 (Hsa)
- Gstt1 (glutathione S-transferase theta 1): implicated via orthology, IEA based on GSTT1 (Hsa)
- Tet2 (tet methylcytosine dioxygenase 2): implicated via orthology, IEA based on TET2 (Hsa), tet2 (Dre); IEA based on TET2 (Hsa)
- Cdkn2a (cyclin-dependent kinase inhibitor 2A): implicated via orthology, IEA based on CDKN2A (Hsa)
- Cdkn1b (cyclin-dependent kinase inhibitor 1B): implicated via orthology, IEA based on CDKN1B (Hsa)
- Mdm2 (MDM2 proto-oncogene): implicated via orthology, IEA based on MDM2 (Hsa)
- Dnmt3a (DNA methyltransferase 3 alpha): implicated via orthology, IEA based on DNMT3A (Hsa)
- Bcl2l10 (Bcl2-like 10): implicated via orthology, IEA based on BCL2L10 (Hsa)
- Asxl1 (ASXL transcriptional regulator 1): implicated via orthology, IEA based on ASXL1 (Hsa), Asxl1 (Mmu); IEA based on ASXL1 (Hsa)
- Zrsr2-ps1 (zinc finger (CCCH type), RNA binding motif and serine/arginine rich 2, pseudogene 1): implicated via orthology, IEA based on ZRSR2 (Hsa)
- Nqo1 (NAD(P)H quinone dehydrogenase 1): implicated via orthology, IEA based on NQO1 (Hsa)
- Rps14 (ribosomal protein S14): implicated via orthology, IEA based on rps14 (Dre)
- Mefv (MEFV innate immunity regulator, pyrin): implicated via orthology, IEA based on MEFV (Hsa)
- Sf3b1 (splicing factor 3b, subunit 1): implicated via orthology, IEA based on HSH155 (Sce), SF3B1 (Hsa), Sf3b1 (Mmu)
- Tp53 (tumor protein p53): implicated via orthology, IEA based on TP53 (Hsa)
- Fcgr3a (Fc gamma receptor 3A): implicated via orthology, IEA based on FCGR3A (Hsa)
- Ezh2 (enhancer of zeste 2 polycomb repressive complex 2 subunit): implicated via orthology, IEA based on EZH2 (Hsa)
- Srsf2 (serine and arginine rich splicing factor 2): implicated via orthology, IEA based on SRSF2 (Hsa), Srsf2 (Mmu)
- Itgb3 (integrin subunit beta 3): marker via orthology, IEA based on ITGB3 (Hsa)
- Tert (telomerase reverse transcriptase): marker via orthology, IEA based on TERT (Hsa)
- Mybl2 (MYB proto-oncogene like 2): implicated via orthology, IEA based on Mybl2 (Mmu)
- Etv6 (ETS variant transcription factor 6): implicated via orthology, IEA based on ETV6 (Hsa)
- Arpc1b (actin related protein 2/3 complex, subunit 1B): implicated via orthology, IEA based on ARPC1B (Hsa)
- Xrcc1 (X-ray repair cross complementing 1): implicated via orthology, IEA based on XRCC1 (Hsa)
- Gfi1 (growth factor independent 1 transcriptional repressor): marker via orthology, IEA based on GFI1 (Hsa)
- Slc22a5 (solute carrier family 22 member 5): marker via orthology, IEA based on SLC22A5 (Hsa)
- Cd40 (CD40 molecule): marker via orthology, IEA based on CD40 (Hsa)
- Rap1gap (Rap1 GTPase-activating protein): marker via orthology, IEA based on RAP1GAP (Hsa)
- Mtrr (5-methyltetrahydrofolate-homocysteine methyltransferase reductase): implicated via orthology, IEA based on MTRR (Hsa)
- Sall4 (spalt-like transcription factor 4): implicated via orthology, IEA based on SALL4 (Hsa)
- Prpf8 (pre-mRNA processing factor 8): implicated via orthology, IEA based on PRP8 (Sce)
- Fas (Fas cell surface death receptor): marker via orthology, IEA based on FAS (Hsa)
- Csf3r (colony stimulating factor 3 receptor): implicated via orthology, IEA based on CSF3R (Hsa) | marker via orthology, IEA based on CSF3R (Hsa)
- Pramex1 (PRAME like, X-linked 1): marker via orthology, IEA based on PRAME (Hsa)
- Zfpm2 (zinc finger protein, multitype 2): implicated via orthology, IEA based on ZFPM2 (Hsa)
- Nras (NRAS proto-oncogene, GTPase): implicated via orthology, IEA based on NRAS (Hsa)
- Gata2 (GATA binding protein 2): implicated via orthology, IEA based on GATA2 (Hsa) | marker via orthology, IEA based on GATA2 (Hsa)
- Polg (DNA polymerase gamma, catalytic subunit): implicated via orthology, IEA based on Polg (Mmu)
- Macroh2a1 (macroH2A.1 histone): implicated via orthology, IEA based on Macroh2a1 (Mmu)
- Hfe (homeostatic iron regulator): implicated via orthology, IEA based on HFE (Hsa)
- Cdkn2b (cyclin-dependent kinase inhibitor 2B): implicated via orthology, IEA based on CDKN2A (Hsa); IEA based on CDKN2B (Hsa)
- Gstp1 (glutathione S-transferase pi 1): implicated via orthology, IEA based on GSTP1 (Hsa)
- Plcb1 (phospholipase C beta 1): implicated via orthology, IEA based on PLCB1 (Hsa) | marker via orthology, IEA based on PLCB1 (Hsa)
- Gnb1 (G protein subunit beta 1): implicated via orthology, IEA based on GNB1 (Hsa)
- Faslg (Fas ligand): marker via orthology, IEA based on FASLG (Hsa)
- Gstm2 (glutathione S-transferase mu 2): implicated via orthology, IEA based on GSTM1 (Hsa)
- Idh1 (isocitrate dehydrogenase (NADP(+)) 1): implicated via orthology, IEA based on IDH1 (Hsa)
- Crebbp (CREB binding lysine acetyltransferase): implicated via orthology, IEA based on Crebbp (Mmu)
- Tnf (tumor necrosis factor): marker via orthology, IEA based on TNF (Hsa)
- Npm1 (nucleophosmin 1): implicated via orthology, IEA based on Npm1 (Mmu)
- Srsf11 (serine and arginine rich splicing factor 11): marker via orthology, IEA based on SRSF11 (Hsa)
- Gata1 (GATA binding protein 1): implicated via orthology, IEA based on Gata1 (Mmu) | marker via orthology, IEA based on GATA1 (Hsa)
- Il1b (interleukin 1 beta): marker via orthology, IEA based on IL1B (Hsa)
- Bap1 (BRCA1 associated deubiquitinase 1): implicated via orthology, IEA based on Bap1 (Mmu)
- Ercc2 (ERCC excision repair 2, TFIIH core complex helicase subunit): implicated via orthology, IEA based on ERCC2 (Hsa)
- Atg7 (autophagy related 7): implicated via orthology, IEA based on Atg7 (Mmu)
- Egr1 (early growth response 1): implicated via orthology, IEA based on Egr1 (Mmu)
- Pramef12 (PRAME family member 12): marker via orthology, IEA based on PRAME (Hsa)
- Gstm1 (glutathione S-transferase mu 1): implicated via orthology, IEA based on GSTM1 (Hsa)

Further genes annotated to more specific terms (23):
- Atrx (ATRX, chromatin remodeler)
- Glrx5 (glutaredoxin 5)
- RT1-Bb (RT1 class II, locus Bb)
- Hspa9 (heat shock protein family A (Hsp70) member 9)
- RT1-B (RT1 class II, locus B)
- Yars2 (tyrosyl-tRNA synthetase 2)
- LOC100911093 (CCA tRNA nucleotidyltransferase 1, mitochondrial-like)
- Lars2 (leucyl-tRNA synthetase 2, mitochondrial)
- RT1-Ba (RT1 class II, locus Ba)
- Calr (calreticulin)
- Pigt (phosphatidylinositol glycan anchor biosynthesis, class T)
- C5 (complement C5)
- Trnt1 (tRNA nucleotidyl transferase 1)
- Hscb (HscB mitochondrial iron-sulfur cluster co-chaperone)
- Alas2 (5'-aminolevulinate synthase 2)
- Cxcr4 (C-X-C motif chemokine receptor 4)
- Tbxas1 (thromboxane A synthase 1)
- Piga (phosphatidylinositol glycan anchor biosynthesis, class A)
- Abcb7 (ATP binding cassette subfamily B member 7)
- Pus1 (pseudouridine synthase 1)
- C3 (complement C3)
- Adh5 (alcohol dehydrogenase 5 (class III), chi polypeptide)
- Slc25a38 (solute carrier family 25, member 38)

Disease: myelodysplastic syndrome
A bone marrow cancer that is characterized by under production of white blood cells, red blood cells and platelets.
Identifier: DOID:0050908
Synonyms: dysmyelopoietic syndrome; dysmyelopoietic syndromes; hematopoetic myelodysplasia; hematopoetic myelodysplasias; MDS; myelodysplastic syndromes
Parent terms: is a syndrome; is a bone marrow cancer
Child terms with annotated genes: paroxysmal nocturnal hemoglobinuria (8); AMED syndrome (1); alpha-thalassemia myelodysplasia syndrome (1); Refractory Anemia (13)
